PMC3185810 F1
Homo sapiens, Enrichr library PFOCR Pathways 2023

Study: PMC3185810
Set type: genes read from a pathway figure of a published paper
Resource: https://pfocr.wikipathways.org/

Genes (9):
TRAF3, TRAF6, TLR3, IRF7, MYD88, TLR7, TLR8, TLR9, IRF3
